Organism: Homo sapiens
Source: Enrichr library Jensen COMPARTMENTS
Set type: proteins located in a subcellular compartment
Resource: http://compartments.jensenlab.org/

Genes (177):
OXSM, CRB1, TTK, AHCYL1, MAPKAP1, SLC27A5, OFD1, SLC25A3, TSKU, ACAA1, SEC61B, CEACAM5, GET1, ARL6, REG4, PIM1, UBR5, FAT2, RPS2, SERTAD3, TOX, CCL21, HSA-LET-7A-5P, GPR161, RFX1,
PDP1, RBP3, ATG10, ANXA4, CTSB, RPS25, PRCC, FABP1, ADAM17, HOXA10, ACRV1, SNORA22, TRPV1, SGTA, CRPPA, ANGPT2, SERPINA6, SLC9A1, GET4, SHPK, GNAT3, FBXW2, TRO, RASD2, PRKCH,
LATS1, MUCL3, ASH1L, TFRC, TRD-GTC9, CRP, COQ8B, ACSS2, CD248, HMBS, SOX2, CAB39, DLL4, DNAAF10, GNAT1, SPDEF, LIPN, GRM6, F2, PDXP, ATRN, UIMC1, GHRL, HSA-LET-7F-5P, AKR1C1,
PURB, GRPEL1, CSF1, PID1, TRPM5, PYM1, OSBP2, LTBR, UBL4A, FOLR1, SAV1, CRYGS, CAMLG, LZTR1, NDUFA6, ACAA2, DAND5, LPP, ZFPM1, CARS2, TRI-AAT9, GNAT2, A4GALT, TRIM37, IL3RA,
CAVIN4, XIRP1, XYLB, WWOX, GET3, GADD45G, PF4V1, GNG7, SP6, FBXL15, SFTPA2, PALB2, CXCL5, HSPD1, S100A12, LY86, PGD, COQ8A, GALP, THEM4, BMP15, DCXR, F11, INS, CD8A,
CD79A, RRAD, DHFR, HCK, INHA, GLRA1, FDPS, MAPK7, NUPR1, MLN, COMMD3, SFTPA1, SP9, PNMA2, PLA2G7, MAPKAPK5, TG, CD4, CYP2C19, PRSS3, ZMYM2, CYP3A5, XK, SULT1A1, VMP1,
TFPI, LATS2, GGPS1, RFK, RNF139, UTRN, CERS4, RRBP1, NCBP3, SIX1, IL4R, TRPM6, ADAM9, PGLS, HRK, KANTR, TGM4, THEM5, SERINC3, MAPK13, PCCB, UBASH3B, CCK, ACE, REN,
RNGTT, KLHL27

Set: TRC complex
